Gene set: rhodopsin metabolic process (GO:0046154)
Species: Danio rerio
Database: FishEnrichr library GO Biological Process GeneRIF Predicted zscore
Set type: genes predicted for the term from their co-expression with genes already linked to it

Genes (76):
nme2a, cdkl1, six3b, cep290, aspm, znf385c, camk1gb, glra1, cetn4, unc119a1, chrna6, slc2a10, prnpa, cntn1b, nrl, macf1a, clstn1, pi4kaa, hs3st3l, thrb, crb2a, abrab, rhol, piwil2, dmrt1,
foxj1a, gnb5b, rbp3, sema6d, slc17a7a, elovl4b, gatd3l, inhbb, gjd2b, drc4, aldh1a2, opn1lw1, opn4.1, kif17, irag2, cfap53, ift88, ndrg4, stk36, gnb1a, cep72, bbs1, inab, arl6, dnaaf4,
pde6c, sycp1, pax6b, mlc1, gja10b, slc6a9, fscn2b, itgb8, ddx4, six7, rho, gsdf, stra6, daw1, guca1ab.1, opn1lw2, vsx1, lrp2a, ift56, ndrg1b, cdc14aa, ift54, rnf213a, pdha1b, cc2d2a,
crb1
